hsa-miR-4257
Homo sapiens, Harmonizome dataset TargetScan Predicted Conserved microRNA Targets

Link: http://www.targetscan.org/cgi-bin/targetscan/vert_70/targetscan.cgi?mirg=hsa-miR-4257
Set type: microRNA
Association: target gene-microRNA associations predicted using conserved miRNA seed sequences
Measurement: association by computational motif search

Genes (317):
FNDC5, HDX, HNRNPM, PARD6B, STK32C, ZC3H11A, KLHL28, CPM, AKT1S1, RAD50, ST13, CSMD1, OCIAD2, IL10, RHOJ, PTDSS1, HCCS, TTC9C, NUDT12, MAPRE2, IL11RA, C9, C2, RGS16, SLC36A3,
GGA2, SLTM, RBSN, B4GALT4, SST, TARBP2, OPRM1, ATXN7, ATL1, TOMM40L, HBEGF, RASA1, YBX2, QKI, VGLL4, NECAP2, ANKRD46, CDH2, MMP14, PBX3, PHF1, LINC02860, FMN1, DUSP6, ERGIC1,
SUPT6H, SPRED2, NOS1, FAM234B, DLG2, TCEAL8, PCNX3, HHLA1, MAP9, SCN3B, MMD2, NPR1, TRIM9, CEP135, ZFHX4, ALDH1A2, BACC1, DNAJB5, SHANK1, GATM, CNOT12, SPAG7, FUS, PI15, SLC19A4P,
CDC42, NUMBL, DCX, AMMECR1, MINK1, ATAT1, TFAP2B, ARL8A, HTR1E, RBMS1, PDHX, DCUN1D4, CNNM4, PIK3IP1, CRACD, FGF5, KCTD9, FKBP1A, ASCL1, ACER3, STK40, PDE2A, CENPP, NOVA1, LCK,
SSH1, SPRYD4, INTS6, SEL1L, NCCRP1, NFIX, ADGRG3, PRRC2C, HSP90AA1, CCNY, KIF21B, RORA, PKIA, PTPRG, HMGA1, CHMP3, RNF103-CHMP3, FXN, PDAP1, LIMCH1, SFMBT1, PCSK2, FAM219A, NHSL3, SATB2,
KCNK3, DLGAP4, AKT3, KIFC3, MAP3K2, COBL, RAB14, PIAS4, JMY, DENND3, ZNF526, RNF7, IPO7, PANK3, ARHGAP26, JAZF1, NAA15, IGF1R, AKAP13, TNRC6C, RSPO4, AFF4, EHHADH, PNKD, NCS1,
STAT5B, CSF1, MANEAL, NYAP2, METTL16, PRDM6, TMEM119, ZKSCAN2, HNRNPD, FAM120A, RAB11FIP4, ERBB4, LNX2, REPS2, LIMK1, HMGA2, SEC31B, MAX, TMEM132B, KAZN, RDH10, SRCIN1, LEMD2, FBXO40, PRKAB2,
DCLK1, PRTG, NANOS1, GNAL, NEK8, NLGN4X, DHRS4L1, EFTUD2, AAK1, GPD1, RIMKLB, DHRS4, OPCML, CD177, CACNB2, SIK2, KSR2, C2CD4A, DEDD, KPNA6, TRIM27, CTIF, PHF24, CHRD, KPNA3,
NAA40, TLCD4, KIAA1549L, ARPP19, TSHZ3, LRP6, DYRK1A, KLF9, SLC48A1, HMG20A, SLC8A2, RAB5C, DENND2B, GRIA2, HIF3A, ABHD12, DOCK3, KCNMB1, ANAPC16, ZCCHC12, ZMIZ1, EXOC5, DHRS4L2, ACER2, RAB8B,
OTUD3, RALGAPB, TBX5, FAM234A, LDB3, ZNF831, DAZAP2, RAB15, CERS2, HNRNPUL2, CALCR, CYP8B1, FKBP5, RUFY3, BTF3L4, NECTIN4, ITIH5, EEF1AKMT3, CCR7, TEF, ONECUT2, HCN3, EFNA5, PDP2, LIN28B,
CLCN5, ZNF512B, COXFA4L2, USB1, TENM1, PGAP1, PTPRF, RMND5A, KCTD11, PRODH, RAB5B, SMAD5, SELENON, CPEB4, ENAH, RASL10B, NHS, FOXP2, EDA, GALNT10, MAPK1, LMOD1, NCOA1, KDM5A, FGFR1,
NAPEPLD, PSKH1, ZNF652, MMAB, CHST10, TET3, PTGFRN, KDM2A, GATAD2B, SGCD, SHROOM3, MAPRE1, SAP30L, SCAMP5, NEDD4L, BLOC1S6, LIFR, VSTM2L, RUNX1T1, TP53I13, RAB22A, ADAM19, CBFA2T3, KCNN3, MGLL,
AKT2, KCMF1, SPTLC2, POU2F1, GJC1, LPP, SCUBE3, GNS, HIF1AN, SHISA7, TRAF3, RALGPS1, DNAL1, CBL, NDST1, DIO2, GABRB3
